Organism: Homo sapiens
Source: Enrichr library Enrichr Users Contributed Lists 2020
Set type: gene lists contributed by users
Resource: https://maayanlab.cloud/Enrichr

Genes (26):
- ENO3 (enolase 3)
- PGAM4 (phosphoglycerate mutase family member 4)
- PCK2 (phosphoenolpyruvate carboxykinase 2, mitochondrial)
- PDHA2 (pyruvate dehydrogenase E1 subunit alpha 2)
- ENO1 (enolase 1)
- HK3 (hexokinase 3)
- ALDOC (aldolase, fructose-bisphosphate C)
- PFKFB2 (6-phosphofructo-2-kinase/fructose-2,6-biphosphatase 2)
- GAPDH (glyceraldehyde-3-phosphate dehydrogenase)
- GCK (glucokinase)
- PDHA1 (pyruvate dehydrogenase E1 subunit alpha 1)
- PKM (pyruvate kinase M1/2)
- HK1 (hexokinase 1)
- HK2 (hexokinase 2)
- ALDOB (aldolase, fructose-bisphosphate B)
- PCK1 (phosphoenolpyruvate carboxykinase 1)
- GPI (glucose-6-phosphate isomerase)
- ALDOA (aldolase, fructose-bisphosphate A)
- MDH1 (malate dehydrogenase 1)
- MDH2 (malate dehydrogenase 2)
- PC (pyruvate carboxylase)
- BPGM (bisphosphoglycerate mutase)
- PFKFB1 (6-phosphofructo-2-kinase/fructose-2,6-biphosphatase 1)
- ENO2 (enolase 2)
- PGAM1 (phosphoglycerate mutase 1)
- PFKM (phosphofructokinase, muscle)

Gene set: Set of genes associated to the task 6 of Cellfie identified using Recon2.2
